Organism: Homo sapiens
Source: miEAA, miRTarBase mature

microRNAs (95):
hsa-miR-6879-3p, hsa-miR-4726-3p, hsa-miR-1267, hsa-miR-3689c, hsa-miR-6780a-5p, hsa-miR-3198, hsa-miR-498-5p, hsa-miR-6779-5p, hsa-miR-490-3p, hsa-miR-760, hsa-miR-502-5p, hsa-miR-149-5p, hsa-miR-619-5p, hsa-miR-6840-3p, hsa-miR-6088, hsa-miR-1915-5p, hsa-miR-1976, hsa-miR-6727-3p, hsa-miR-4999-5p, hsa-miR-3692-3p, hsa-miR-6893-5p, hsa-miR-4294, hsa-miR-362-5p, hsa-miR-6500-3p, hsa-miR-30b-3p,
hsa-miR-5089-5p, hsa-miR-3192-5p, hsa-miR-500b-3p, hsa-miR-6764-5p, hsa-miR-4794, hsa-miR-650, hsa-miR-4257, hsa-miR-9-5p, hsa-miR-1915-3p, hsa-miR-4666a-5p, hsa-miR-630, hsa-miR-129-5p, hsa-miR-6822-3p, hsa-miR-3614-5p, hsa-miR-6501-5p, hsa-miR-1537-5p, hsa-miR-3689b-3p, hsa-miR-1289, hsa-miR-6514-5p, hsa-miR-4313, hsa-miR-335-3p, hsa-miR-512-3p, hsa-miR-6504-5p, hsa-miR-6808-5p, hsa-miR-4722-5p,
hsa-miR-4534, hsa-miR-4501, hsa-miR-8055, hsa-miR-1273h-5p, hsa-miR-8057, hsa-miR-2467-3p, hsa-miR-367-5p, hsa-miR-3612, hsa-miR-130b-5p, hsa-miR-940, hsa-miR-4309, hsa-miR-4770, hsa-miR-8082, hsa-miR-6778-3p, hsa-miR-1910-3p, hsa-miR-6841-3p, hsa-miR-4279, hsa-miR-6747-3p, hsa-miR-6511a-5p, hsa-miR-3118, hsa-miR-143-3p, hsa-miR-1909-5p, hsa-miR-153-5p, hsa-miR-4704-3p, hsa-miR-7851-3p,
hsa-miR-500b-5p, hsa-miR-4742-3p, hsa-miR-5189-3p, hsa-miR-4768-3p, hsa-miR-4718, hsa-miR-4740-3p, hsa-miR-4753-3p, hsa-miR-3689a-3p, hsa-miR-1827, hsa-miR-192-3p, hsa-miR-6506-5p, hsa-miR-34b-3p, hsa-miR-664a-5p, hsa-miR-4708-5p, hsa-miR-134-5p, hsa-miR-3064-5p, hsa-miR-4423-5p, hsa-miR-660-5p, hsa-miR-4722-3p, hsa-miR-744-3p

microRNA set: CERS4
